# Lymphoma

Organism: Homo sapiens
Source: miEAA, miRWalk Diseases mature

microRNAs (31):
hsa-let-7a-5p, hsa-let-7b-5p, hsa-let-7f-5p, hsa-miR-127-3p, hsa-miR-135a-5p, hsa-miR-143-3p, hsa-miR-153-3p, hsa-miR-155-5p, hsa-miR-15a-5p, hsa-miR-16-5p, hsa-miR-17-5p, hsa-miR-181a-5p, hsa-miR-196b-5p, hsa-miR-200a-3p, hsa-miR-200b-3p, hsa-miR-200c-3p, hsa-miR-20a-5p, hsa-miR-21-5p, hsa-miR-26a-5p, hsa-miR-29a-3p, hsa-miR-29b-3p, hsa-miR-29c-3p, hsa-miR-30b-5p, hsa-miR-34a-5p, hsa-miR-34b-3p,
hsa-miR-34b-5p, hsa-miR-34c-5p, hsa-miR-375-3p, hsa-miR-424-5p, hsa-miR-9-5p, hsa-miR-98-5p
